# oleic

Organism: Homo sapiens
Source: Harmonizome dataset GeneRIF Biological Term Annotations
Set type: biological term
Association: gene-biological term associations from literature-supported statements describing functions of genes
Measurement: association by literature curation

Genes (18):
- ALB (albumin)
- APOE (apolipoprotein E)
- CDT1 (chromatin licensing and DNA replication factor 1)
- FABP2 (fatty acid binding protein 2)
- GM2AP1 (GM2A pseudogene 1)
- GMNN (geminin DNA replication inhibitor)
- LALBA (lactalbumin alpha)
- NOS3 (nitric oxide synthase 3)
- PLD2 (phospholipase D2)
- PPARD (peroxisome proliferator activated receptor delta)
- PRKCA (protein kinase C alpha)
- PTEN (phosphatase and tensin homolog)
- SCD (stearoyl-CoA desaturase)
- SREBF1 (sterol regulatory element binding transcription factor 1)
- STAT5A (signal transducer and activator of transcription 5A)
- STAT5B (signal transducer and activator of transcription 5B)
- TRPC3 (transient receptor potential cation channel subfamily C member 3)
- TRPC6 (transient receptor potential cation channel subfamily C member 6)
